Organism: Homo sapiens
Source: DISEASES (Jensen lab), knowledge channel; confidence from 1 to 5

Genes annotated directly (1):
- ATM (ATM serine/threonine kinase): confidence 5, MedlinePlus

Genes annotated directly: confidence 4, UniProtKB-KW (60):
KPNA3, AMPD2, REEP2, MAG, GJC2, SPTAN1, AP4S1, NT5C2, ZFYVE27, SLC33A1, PCYT2, FICD, CAPN1, PNPLA6, C19orf12, AP5Z1, DDHD1, UCHL1, MARS1, VPS37A, NFU1, AP4M1, KIF1A, B4GALNT1, ATP5MC3,
MTRFR, AP4E1, AP4B1, GBA2, IBA57, TMEM63C, KIF5A, HPDL, SPTSSA, SELENOI, SPG21, ATP13A2, ALDH18A1, NIPA1, UBAP1, ERLIN2, AMFR, ERLIN1, ENTPD1, HSPD1, KLC2, RNF170, ARL6IP1, CPT1C, KIDINS220,
DDHD2, FARS2, SPAST, CYP2U1, HACE1, RTN2, DSTYK, PI4KA, ABHD16A, TFG

Genes annotated directly: confidence 5, MedlinePlus | confidence 4, UniProtKB-KW (13):
BSCL2, FA2H, REEP1, ZFYVE26, SPART, CYP7B1, SPG7, L1CAM, WASHC5, ATL1, SPG11, TECPR2, PLP1

Term: ICD10:G11
